Set: MP_ABNORMAL_HIPPOCAMPUS_NEURON_MORPHOLOGY
Species: Mus musculus
Database: MSigDB 2026.2.Mm, Mammalian Phenotype Ontology
Description: any structural anomaly of one or more neurons residing in the hippocampal region of the brain
Exact source: MP:0009939

Members (113):
Abcb1a, Abi2, Adgrb1, Alg13, Ap5z1, Apc2, Arhgef9, Arsg, Atp1a3, Bmi1, C1qa, Cacng2, Cacng8, Caln1, Camk2a, Capza2, Cav1, Cd81, Cdh2, Cdk5r1, Clcn3, Clcn7, Cln3, Clptm1, Cpe,
Cpeb3, Crmp1, Csf1, Cst3, Ctnna2, Ctnnb1, Ctsd, Dab1, Dcx, Dgkb, Dlg4, Dpysl4, Efna3, Ehmt1, Eif4ebp2, Epg5, Epm2a, Fgfr2, Fmr1, Folh1, Fshr, Fus, Fyn, Gabrb3, Gmppa,
Gpt2, Gria2, Hdac2, Hivep2, Hpca, Il33, Inpp4a, Insyn1, Ireb2, Islr2, Kalrn, Kcnj6, Kif3b, Klf7, Klk8, Lyst, Mapt, Mecp2, Mir124a-1, Mir124a-1hg, Mir199a-2, Mrpl3, Mvp, Ndel1, Nedd9,
Neurod1, Nhlrc1, Nr4a3, Nrp2, Pik3r4, Plcb1, Pou1f1, Ppt1, Prkab1, Prkn, Pten, Ptma, Pycr2, Rbfox3, Rere, Rnf19a, Scn1a, Shank1, Slc12a6, Slc1a2, Spg11, Stam, Stambp, Susd4, Syn1,
Syngap1, Tafa2, Tmem108, Trib2, Trp73, Tspan7, Tuba1a, Usp14, Xpo4, Ythdf1, Ywhaz, Zdhhc5, Zfp521
